PTAFR (Homo sapiens): relations recorded in curated interaction databases

PTAFR interacts with ARMT1 (BioGRID) [PMID 33961781]; ARR3 (HPRD) [PMID 11729201]; ARRB1 (BioGRID) [PMID 11729201, 16709866]; ARRB2 (BIND/BioGRID/HPRD) [PMID 11729201, 16093556]; ATE1 (BioGRID) [PMID 33961781]; ATP12A (BioGRID) [PMID 33961781]; ATP13A1 (BioGRID) [PMID 33961781]; ATP1A3 (BioGRID) [PMID 33961781]; C1QA (BIND) [PMID 16093556]; CALM1 (BioGRID) [PMID 21988832]; CALM2 (IntAct/BioGRID) [PMID 21988832]; CALM3 (BioGRID) [PMID 21988832]; CLTC (BioGRID) [PMID 16709866, 22707565]; EIF2B1 (BioGRID) [PMID 33961781]; EIF2B2 (BioGRID) [PMID 33961781]; EIF2B3 (BioGRID) [PMID 33961781]; EIF2B4 (BioGRID) [PMID 33961781]; EIF2B5 (BioGRID) [PMID 33961781]; EPHX1 (BioGRID) [PMID 33961781]; ERGIC2 (BioGRID) [PMID 33961781]; GOLGA5 (BioGRID) [PMID 33961781]; GORAB (IntAct/BioGRID) [PMID 21988832]; GPRC5C (BioGRID) [PMID 33961781]; GRIN1 (IntAct/BioGRID) [PMID 28298427]; GTPBP3 (IntAct/BioGRID) [PMID 21988832].
PTAFR interacts with HEXIM1 (BioGRID) [PMID 29845934]; IFITM3 (IntAct/BioGRID) [PMID 28298427]; JAK2 (BioGRID/HPRD) [PMID 14500680]; KIAA2013 (BioGRID) [PMID 33961781]; MBP (IntAct/BioGRID) [PMID 28298427]; MFSD3 (IntAct/BioGRID) [PMID 28298427]; PGAP4 (BioGRID) [PMID 33961781]; PLLP (IntAct/BioGRID) [PMID 28298427]; PPM1J (IntAct/BioGRID) [PMID 28298427]; PRNP (IntAct/BioGRID) [PMID 28298427]; PTK2 (IntAct/BioGRID) [PMID 20576130]; PTP4A1 (BioGRID) [PMID 33961781]; RABIF (BioGRID) [PMID 33961781]; RABL3 (BioGRID) [PMID 33961781]; RGS4 (HPRD) [PMID 11297424]; RHBDD2 (IntAct/BioGRID) [PMID 28298427]; SCAMP2 (BioGRID) [PMID 33961781]; SERINC5 (IntAct/BioGRID) [PMID 28298427]; SLC7A1 (BioGRID) [PMID 33961781]; SPATA24 (IntAct/BioGRID) [PMID 21988832]; TBL2 (BioGRID) [PMID 33961781]; TM9SF1 (BioGRID) [PMID 33961781]; TM9SF4 (BioGRID) [PMID 33961781]; TMEM120A (IntAct/BioGRID) [PMID 28298427]; TMEM259 (BioGRID) [PMID 33961781].
PTAFR interacts with TMX2 (IntAct/BioGRID) [PMID 28298427]; TYK2 (BioGRID/HPRD) [PMID 14500680]; YIPF3 (BioGRID) [PMID 33961781].
PTAFR is in a complex with JAK2 (CORUM) [PMID 14500680]; TYK2 (CORUM) [PMID 14500680].